Acid phosphatases (ACP)
Homo sapiens, HGNC gene groups

Acid phosphatase ( EC 3.1.3.2, acid phosphomonoesterase, phosphomonoesterase, glycerophosphatase, acid monophosphatase, acid phosphohydrolase, acid phosphomonoester hydrolase, uteroferrin, acid nucleoside diphosphate phosphatase, orthophosphoric-monoester phosphohydrolase (acid optimum) ) is a phosphatase, a type of enzyme, used to free attached phosphoryl groups from other molecules during digestion. It can be further classified as a phosphomonoesterase.

Identifier: HGNC group 1071
Parent terms: subgroup of Phosphatases

Members (8):
- ACP1 (acid phosphatase 1)
- ACP2 (acid phosphatase 2, lysosomal)
- ACP3 (acid phosphatase 3)
- ACP4 (acid phosphatase 4)
- ACP5 (acid phosphatase 5, tartrate resistant)
- ACP6 (acid phosphatase 6, lysophosphatidic)
- ACP7 (acid phosphatase 7, tartrate resistant (putative))
- PXYLP1 (2-phosphoxylose phosphatase 1)
